Transcription factor: JMJD6 (jumonji domain containing 6, arginine demethylase and lysine hydroxylase) (part 4 of 4)
Species: Homo sapiens
Database: TFLink, small- and large-scale evidence

Targets, continued:
SLAIN2, SLBP, SLC10A3, SLC10A7, SLC11A2, SLC12A2, SLC12A4, SLC12A6, SLC12A7, SLC12A8, SLC12A9, SLC14A2, SLC15A4, SLC16A1, SLC16A10, SLC16A12, SLC16A13, SLC16A14, SLC16A2, SLC16A3, SLC16A6, SLC16A9, SLC17A5, SLC17A7, SLC18B1,
SLC19A1, SLC19A2, SLC1A2, SLC1A3, SLC1A4, SLC1A5, SLC1A6, SLC20A1, SLC20A2, SLC22A17, SLC22A23, SLC22A4, SLC24A1, SLC24A3, SLC25A1, SLC25A10, SLC25A11, SLC25A12, SLC25A13, SLC25A14, SLC25A16, SLC25A19, SLC25A20, SLC25A22, SLC25A24,
SLC25A25, SLC25A28, SLC25A29, SLC25A3, SLC25A32, SLC25A33, SLC25A35, SLC25A36, SLC25A37, SLC25A38, SLC25A39, SLC25A4, SLC25A40, SLC25A42, SLC25A44, SLC25A45, SLC25A46, SLC25A48, SLC25A5, SLC25A51, SLC25A53, SLC25A6, SLC26A11, SLC26A2, SLC26A5,
SLC26A6, SLC27A1, SLC27A4, SLC27A5, SLC29A1, SLC29A2, SLC29A3, SLC2A1, SLC2A11, SLC2A12, SLC2A13, SLC2A14, SLC2A4, SLC2A4RG, SLC2A6, SLC2A8, SLC30A1, SLC30A10, SLC30A2, SLC30A3, SLC30A5, SLC30A6, SLC30A7, SLC30A9, SLC31A1,
SLC31A2, SLC32A1, SLC33A1, SLC33A2, SLC35A1, SLC35A3, SLC35A4, SLC35A5, SLC35B1, SLC35B2, SLC35B3, SLC35B4, SLC35C1, SLC35D2, SLC35D3, SLC35D4, SLC35E1, SLC35E2A, SLC35E2B, SLC35E3, SLC35E4, SLC35F1, SLC35F2, SLC35F3, SLC35F5,
SLC35G1, SLC35G2, SLC35H1, SLC36A1, SLC36A4, SLC37A1, SLC37A2, SLC37A3, SLC38A10, SLC38A2, SLC38A6, SLC38A7, SLC38A9, SLC39A1, SLC39A10, SLC39A11, SLC39A13, SLC39A14, SLC39A3, SLC39A6, SLC39A7, SLC39A8, SLC39A9, SLC3A2, SLC40A1,
SLC41A1, SLC41A3, SLC43A1, SLC43A2, SLC44A1, SLC44A3, SLC45A4, SLC46A1, SLC46A3, SLC48A1, SLC49A4, SLC4A11, SLC4A1AP, SLC4A2, SLC4A3, SLC4A4, SLC4A5, SLC4A7, SLC4A8, SLC50A1, SLC52A2, SLC5A3, SLC5A6, SLC60A1, SLC60A2,
SLC61A1, SLC66A1, SLC66A2, SLC66A3, SLC6A1, SLC6A4, SLC6A6, SLC6A8, SLC71A1, SLC71A2, SLC71A3P, SLC75A1, SLC7A1, SLC7A2, SLC7A5, SLC7A6, SLC7A6OS, SLC7A7, SLC7A8, SLC8B1, SLC9A1, SLC9A2, SLC9A5, SLC9A6, SLC9A7,
SLC9A8, SLC9B2, SLC9D1, SLCO1C1, SLCO2A1, SLCO3A1, SLCO4A1, SLCO5A1, SLF1, SLF2, SLFN5, SLIRP, SLIRP-OT1, SLIT1, SLIT3, SLITRK5, SLK, SLMAP, SLTM, SLU7, SLX4IP, SLX9, SMAD1, SMAD2, SMAD3,
SMAD4, SMAD5, SMAD6, SMAD7, SMAGP, SMAP1, SMAP2, SMARCA1, SMARCA2, SMARCA4, SMARCAD1, SMARCAL1, SMARCC1, SMARCC2, SMARCD1, SMARCD2, SMARCD3, SMARCE1, SMC1A, SMC1B, SMC3, SMC4, SMC5, SMC6, SMCHD1,
SMCO4, SMCR8, SMDT1, SMG1, SMG5, SMG6, SMG7, SMG8, SMG9, SMIM10L1, SMIM12, SMIM13, SMIM14, SMIM15, SMIM18, SMIM19, SMIM20, SMIM26, SMIM29, SMIM30, SMIM43, SMIM5, SMIM7, SMIM8, SMKR1,
SMNDC1, SMO, SMOC1, SMOX, SMPD1, SMPD2, SMPD3, SMPD4, SMPDL3A, SMS, SMTN, SMTNL2, SMURF1, SMURF2, SMYD2, SMYD3, SMYD4, SMYD5, SNAI1, SNAI2, SNAI3, SNAP23, SNAP29, SNAP47, SNAP91,
SNAPC1, SNAPC2, SNAPC3, SNAPC4, SNAPC5, SNAPIN, SNCAIP, SNCB, SND1, SNED1, SNF8, SNIP1, SNN, SNRK, SNRNP200, SNRNP25, SNRNP35, SNRNP40, SNRNP48, SNRNP70, SNRPA, SNRPA1, SNRPB, SNRPB2, SNRPC,
SNRPD1, SNRPD2, SNRPD3, SNRPE, SNRPF, SNRPG, SNTB2, SNTN, SNU13, SNUPN, SNX1, SNX10, SNX11, SNX12, SNX13, SNX14, SNX15, SNX16, SNX17, SNX18, SNX19, SNX21, SNX24, SNX25, SNX27,
SNX29, SNX3, SNX30, SNX33, SNX4, SNX5, SNX6, SNX7, SNX8, SNX9, SOAT1, SOBP, SOCS1, SOCS2, SOCS3, SOCS5, SOCS6, SOCS7, SOD1, SOD2, SON, SORBS1, SORBS2, SORBS3, SORCS2,
SORL1, SOS1, SOS2, SOST, SOWAHC, SOX1, SOX10, SOX11, SOX12, SOX13, SOX2, SOX21, SOX5, SOX6, SOX7, SOX8, SOX9, SP1, SP110, SP2, SP3, SP4, SP5, SP7, SP9,
SPA17, SPAAR, SPACA5, SPACA6, SPACA9, SPACDR, SPAG1, SPAG16, SPAG4, SPAG5, SPAG7, SPAG8, SPAG9, SPANXB1, SPARCL1, SPART, SPAST, SPATA1, SPATA13, SPATA17, SPATA2, SPATA20, SPATA24, SPATA2L, SPATA33,
SPATA4, SPATA6, SPATA6L, SPATA7, SPATC1L, SPATS1, SPATS2, SPATS2L, SPC24, SPC25, SPCS1, SPCS2, SPCS3, SPDL1, SPECC1, SPECC1L, SPEF1, SPEF2, SPEN, SPESP1, SPG11, SPG21, SPG7, SPHK1, SPHK2,
SPIDR, SPIN1, SPIN2B, SPIN3, SPINDOC, SPINT2, SPIRE1, SPIRE2, SPMIP4, SPNS1, SPNS2, SPOCD1, SPOCK1, SPON1, SPOPL, SPOUT1, SPPL2A, SPPL2B, SPPL3, SPR, SPRED1, SPRED2, SPRTN, SPRY1, SPRY2,
SPRY4, SPRYD3, SPRYD4, SPRYD7, SPSB2, SPSB3, SPSB4, SPTAN1, SPTB, SPTBN1, SPTBN4, SPTLC1, SPTSSA, SPTSSB, SPTY2D1, SPX, SQLE, SQSTM1, SRA1, SRCAP, SRCIN1, SRD5A1, SRD5A3, SREBF1, SREBF2,
SREK1, SREK1IP1, SRFBP1, SRGAP1, SRGAP2, SRGAP2B, SRI, SRM, SRP14, SRP19, SRP54, SRP72, SRP9, SRPK1, SRPK2, SRPRA, SRPRB, SRPX2, SRR, SRRD, SRRM1, SRRM2, SRRM3, SRRM5, SRRT,
SRSF1, SRSF10, SRSF11, SRSF2, SRSF3, SRSF4, SRSF5, SRSF6, SRSF7, SRSF8, SRSF9, SRXN1, SS18, SS18L1, SS18L2, SSB, SSBP1, SSBP2, SSBP3, SSBP4, SSC4D, SSH1, SSH2, SSNA1, SSPN,
SSR1, SSR2, SSR3, SSR4, SSRP1, SSU72, SSX2IP, ST13, ST20, ST3GAL1, ST3GAL2, ST3GAL3, ST3GAL4, ST3GAL5, ST3GAL6, ST6GAL1, ST6GAL2, ST6GALNAC2, ST6GALNAC3, ST6GALNAC6, ST7, ST7L, ST8SIA1, ST8SIA5, ST8SIA6,
STAG1, STAG2, STAG3, STAM, STAM2, STAMBP, STAP2, STARD10, STARD3, STARD3NL, STARD4, STARD6, STARD7, STARD8, STARD9, STAT1, STAT2, STAT3, STAT5B, STAT6, STAU1, STAU2, STC2, STEAP1, STEAP2,
STEAP3, STIL, STIM1, STIM2, STIP1, STK10, STK11, STK11IP, STK16, STK17A, STK17B, STK24, STK25, STK3, STK32A, STK32B, STK32C, STK33, STK35, STK36, STK38L, STK4, STK40, STKLD1, STMN1,
STMN3, STMND1, STMP1, STN1, STOM, STOML1, STOML2, STON1, STON2, STOX1, STOX2, STPG1, STRADA, STRADB, STRAP, STRBP, STRIP1, STRIP2, STRN, STRN3, STRN4, STT3A, STT3B, STUB1, STUM,
STX11, STX12, STX16, STX16-NPEPL1, STX17, STX18, STX1A, STX2, STX3, STX4, STX5, STX6, STX7, STX8, STXBP1, STXBP3, STXBP4, STXBP5, STXBP5L, STYK1, STYX, STYXL1, SUB1, SUCLA2, SUCLG1,
SUCO, SUDS3, SUFU, SUGCT, SUGP1, SUGP2, SUGT1, SULF2, SULT4A1, SULT6B1, SUMF1, SUMF2, SUMO1, SUMO2, SUMO3, SUN1, SUN2, SUPT16H, SUPT20H, SUPT3H, SUPT4H1, SUPT5H, SUPT6H, SUPT7L, SUPV3L1,
SURF1, SURF2, SURF4, SURF6, SUSD4, SUSD5, SUV39H2, SUZ12, SV2B, SVBP, SVIL, SVIP, SVOP, SWI5, SWSAP1, SWT1, SYAP1, SYBU, SYCE1L, SYCE2, SYCE3, SYCP2, SYDE1, SYDE2, SYF2,
SYMPK, SYN1, SYN3, SYNCRIP, SYNDIG1L, SYNE1, SYNE2, SYNE4, SYNGAP1, SYNGR1, SYNGR2, SYNGR3, SYNGR4, SYNJ2, SYNJ2BP, SYNJ2BP-COX16, SYNM, SYNPO2, SYNPR, SYP, SYPL1, SYPL2, SYS1, SYS1-DBNDD2, SYT11,
SYT12, SYT14, SYT17, SYT2, SYT6, SYT7, SYT8, SYTL1, SYTL2, SYVN1, SZRD1, TAB1, TAB2, TACC1, TACC2, TACC3, TACO1, TACR1, TADA2B, TAF1, TAF10, TAF12, TAF13, TAF15, TAF1A,
TAF1B, TAF1C, TAF1D, TAF2, TAF3, TAF4, TAF4B, TAF5L, TAF6, TAF6L, TAF7, TAF8, TAF9, TAFA2, TAFA5, TAFAZZIN, TAGLN2, TAGLN3, TAL1, TALDO1, TAMM41, TANC1, TANGO2, TANGO6, TANK,
TAOK1, TAP1, TAP2, TAPBP, TAPT1, TARBP1, TARBP2, TARDBP, TARS1, TARS2, TARS3, TAS1R1, TAS2R14, TASOR, TASOR2, TATDN1, TATDN2, TATDN3, TAX1BP1, TAX1BP3, TBC1D13, TBC1D14, TBC1D15, TBC1D16, TBC1D17,
TBC1D2, TBC1D20, TBC1D22A, TBC1D23, TBC1D24, TBC1D25, TBC1D2B, TBC1D30, TBC1D31, TBC1D32, TBC1D4, TBC1D5, TBC1D7, TBC1D8, TBC1D9, TBC1D9B, TBCA, TBCB, TBCC, TBCCD1, TBCD, TBCE, TBCEL, TBCK, TBK1,
TBKBP1, TBL1X, TBL1XR1, TBL2, TBL3, TBP, TBPL1, TBX1, TBX10, TBX15, TBX2, TBX20, TBX21, TBX4, TBX6, TBXAS1, TCAF1, TCAF2C, TCAIM, TCEA2, TCEAL4, TCEAL8, TCEAL9, TCEANC2, TCF12,
TCF20, TCF25, TCF3, TCF4, TCF7, TCF7L1, TCF7L2, TCFL5, TCHP, TCP1, TCP11L1, TCP11L2, TCTA, TCTN1, TCTN3, TDG, TDH, TDP1, TDP2, TDRD3, TDRD7, TDRP, TEAD1, TEAD2, TEAD3,
TEAD4, TECPR1, TECPR2, TECR, TEDC1, TEDC2, TEF, TEFM, TEKT2, TELO2, TEN1, TENM2, TENM3, TENT2, TENT4A, TENT4B, TENT5A, TENT5B, TEP1, TEPSIN, TERF1, TERF2, TERF2IP, TERT, TES,
TESC, TESK1, TESK2, TET1, TET2, TET3, TEX10, TEX14, TEX2, TEX22, TEX261, TEX264, TEX30, TEX38, TEX48, TEX53, TEX9, TFAM, TFAP2A, TFAP2C, TFAP4, TFB1M, TFB2M, TFDP1, TFE3,
TFEB, TFG, TFIP11, TFPI, TFPT, TFR2, TFRC, TGFA, TGFB1, TGFB1I1, TGFB2, TGFB3, TGFBI, TGFBR1, TGFBR3, TGFBRAP1, TGIF1, TGIF2, TGIF2-RAB5IF, TGM2, TGOLN2, TGS1, TH, THADA, THAP1,
THAP10, THAP11, THAP2, THAP3, THAP4, THAP5, THAP6, THAP7, THAP8, THAP9, THBS1, THBS3, THBS4, THEM4, THEM6, THG1L, THOC1, THOC2, THOC5, THOC6, THOC7, THOP1, THRA, THRAP3, THSD4,
THTPA, THUMPD1, THUMPD2, THYN1, TIA1, TIAL1, TIAM1, TIAM2, TICAM1, TICRR, TIFA, TIGAR, TIGD1, TIGD2, TIGD3, TIGD4, TIGD5, TIGD6, TIGD7, TIGIT, TIMCC, TIMELESS, TIMM10B, TIMM13, TIMM17A,
TIMM17B, TIMM21, TIMM22, TIMM23B, TIMM29, TIMM44, TIMM50, TIMM8A, TIMM8B, TIMM9, TIMMDC1, TIMP1, TIMP2, TIMP3, TINCR, TINF2, TIPARP, TIPE2, TIPIN, TIPRL, TJAP1, TJP1, TJP3, TK1, TK2,
TKFC, TKT, TLCD1, TLCD2, TLCD3A, TLCD3B, TLDC2, TLE1, TLE3, TLE4, TLE5, TLE6, TLK1, TLK2, TLL1, TLL2, TLN1, TLN2, TLNRD1, TLR1, TLR5, TLR6, TM2D1, TM2D2, TM2D3,
TM4SF1, TM7SF2, TM7SF3, TM9SF1, TM9SF3, TM9SF4, TMA16, TMA7, TMBIM1, TMBIM4, TMBIM6, TMC4, TMC5, TMC6, TMC7, TMC8, TMCC1, TMCC2, TMCC3, TMCO1, TMCO6, TMED1, TMED10, TMED2, TMED3,
TMED4, TMED5, TMED7, TMED8, TMED9, TMEFF2, TMEM100, TMEM101, TMEM106B, TMEM106C, TMEM107, TMEM11, TMEM116, TMEM117, TMEM120A, TMEM120B, TMEM121, TMEM123, TMEM126A, TMEM126B, TMEM127, TMEM128, TMEM129, TMEM131, TMEM131L,
TMEM132A, TMEM134, TMEM135, TMEM138, TMEM143, TMEM147, TMEM14B, TMEM14C, TMEM150A, TMEM150C, TMEM154, TMEM161A, TMEM161B, TMEM164, TMEM165, TMEM167A, TMEM167B, TMEM168, TMEM170A, TMEM170B, TMEM175, TMEM177, TMEM178B, TMEM179, TMEM179B,
TMEM18, TMEM183A, TMEM184A, TMEM184B, TMEM185A, TMEM185B, TMEM186, TMEM187, TMEM192, TMEM198, TMEM200B, TMEM201, TMEM203, TMEM205, TMEM208, TMEM209, TMEM214, TMEM217, TMEM218, TMEM219, TMEM220, TMEM221, TMEM222, TMEM223, TMEM229B,
TMEM230, TMEM231, TMEM232, TMEM234, TMEM237, TMEM238, TMEM242, TMEM243, TMEM245, TMEM248, TMEM25, TMEM250, TMEM253, TMEM254, TMEM255B, TMEM256, TMEM256-PLSCR3, TMEM258, TMEM259, TMEM260, TMEM263, TMEM266, TMEM267, TMEM268, TMEM275,
TMEM33, TMEM38A, TMEM39A, TMEM39B, TMEM41A, TMEM41B, TMEM42, TMEM43, TMEM44, TMEM45A, TMEM50A, TMEM50B, TMEM51, TMEM53, TMEM54, TMEM59, TMEM59L, TMEM60, TMEM62, TMEM63A, TMEM63B, TMEM63C, TMEM64, TMEM65, TMEM67,
TMEM68, TMEM69, TMEM70, TMEM71, TMEM74B, TMEM79, TMEM80, TMEM82, TMEM87A, TMEM87B, TMEM8B, TMEM9, TMEM91, TMEM94, TMEM97, TMEM9B, TMF1, TMOD1, TMOD2, TMPO, TMPPE, TMPRSS5, TMSB10, TMSB15A, TMSB15B,
TMSB4X, TMT1A, TMT1B, TMTC2, TMTC3, TMTC4, TMUB1, TMUB2, TMX2, TMX3, TMX4, TNC, TNFAIP1, TNFAIP3, TNFAIP8, TNFRSF10B, TNFRSF10C, TNFRSF11B, TNFRSF12A, TNFRSF14, TNFRSF19, TNFRSF1A, TNFRSF1B, TNFRSF21, TNFRSF8,
TNFSF12, TNFSF13, TNFSF9, TNIK, TNIP1, TNIP2, TNK2, TNKS, TNKS2, TNNC2, TNNI2, TNNI3K, TNNT1, TNNT2, TNPO1, TNPO2, TNPO3, TNRC18, TNRC6A, TNRC6B, TNRC6C, TNS2, TNS3, TNXB, TOB1,
TOB2, TOE1, TOGARAM1, TOLLIP, TOM1, TOM1L1, TOM1L2, TOMM20, TOMM20L, TOMM22, TOMM34, TOMM40, TOMM40L, TOMM5, TOMM6, TOMM7, TOMM70, TONSL, TOP1, TOP1MT, TOP2A, TOP2B, TOP3A, TOP3B, TOP6BL,
TOPBP1, TOPORS, TOR1A, TOR1AIP1, TOR1B, TOR2A, TOR3A, TOX, TOX4, TP53, TP53BP1, TP53BP2, TP53I11, TP53I13, TP53I3, TP53INP2, TP53TG5, TP73, TPCN1, TPCN2, TPD52, TPD52L1, TPD52L2, TPGS1, TPGS2,
TPH2, TPI1, TPK1, TPM1, TPM2, TPM3, TPM4, TPMT, TPP1, TPP2, TPPP, TPPP3, TPR, TPRA1, TPRG1L, TPRKB, TPRN, TPST1, TPST2, TPT1, TPX2, TRA2A, TRA2B, TRABD, TRABD2A,
TRABD2B, TRADD, TRAF1, TRAF2, TRAF3, TRAF3IP2, TRAF4, TRAF5, TRAF6, TRAF7, TRAIP, TRAJ25, TRAJ26, TRAJ29, TRAJ30, TRAJ56, TRAJ57, TRAJ7, TRAM1, TRAM2, TRAP1, TRAPPC1, TRAPPC10, TRAPPC11, TRAPPC12,
TRAPPC13, TRAPPC14, TRAPPC2, TRAPPC2B, TRAPPC2L, TRAPPC3, TRAPPC4, TRAPPC5, TRAPPC6A, TRAPPC6B, TRAPPC8, TRAPPC9, TRAV10, TRAV13-1, TRAV13-2, TRAV2, TRAV40, TRAV41, TRAV5, TRAV6, TRAV8-3, TRAV8-6, TRBV10-3, TRBV13, TRBV14,
TRDMT1, TRERF1, TREX1, TREX2, TRGV1, TRGV4, TRGV9, TRIAP1, TRIB1, TRIB2, TRIB3, TRIL, TRIM11, TRIM13, TRIM14, TRIM16, TRIM16L, TRIM2, TRIM23, TRIM24, TRIM25, TRIM26, TRIM27, TRIM28, TRIM3,
TRIM32, TRIM33, TRIM35, TRIM36, TRIM37, TRIM39, TRIM41, TRIM45, TRIM46, TRIM47, TRIM5, TRIM52, TRIM56, TRIM59, TRIM65, TRIM69, TRIM7, TRIM8, TRIM9, TRIO, TRIOBP, TRIP10, TRIP11, TRIP12, TRIP13,
TRIP4, TRIP6, TRIQK, TRIR, TRIT1, TRMT1, TRMT10A, TRMT11, TRMT112, TRMT13, TRMT1L, TRMT2A, TRMT44, TRMT5, TRMT6, TRMT61A, TRMT61B, TRMT9B, TRMU, TRNAU1AP, TRNP1, TRNT1, TROAP, TRPC1, TRPC3,
TRPC4, TRPC4AP, TRPM3, TRPM7, TRPM8, TRPV2, TRPV4, TRUB1, TRUB2, TSACC, TSC1, TSC2, TSC22D1, TSC22D2, TSC22D3, TSEN15, TSEN34, TSEN54, TSFM, TSG101, TSGA10, TSHR, TSHZ1, TSKU, TSLIG1,
TSLIG2, TSLIG3A, TSLIG3B, TSLIG3C, TSLP, TSN, TSNARE1, TSNAX, TSNAX-DISC1, TSNAXIP1, TSPAN10, TSPAN11, TSPAN12, TSPAN14, TSPAN15, TSPAN17, TSPAN3, TSPAN31, TSPAN4, TSPAN5, TSPAN6, TSPAN7, TSPAN9, TSPO, TSPYL1,
TSPYL2, TSPYL4, TSR1, TSR3, TSSC4, TSSK3, TSSK6, TST, TSTD2, TSTD3P, TTBK2, TTC1, TTC12, TTC13, TTC14, TTC16, TTC17, TTC19, TTC21A, TTC21B, TTC23, TTC23L, TTC24, TTC27, TTC28,
TTC3, TTC31, TTC32, TTC33, TTC34, TTC38, TTC39A, TTC39B, TTC39C, TTC4, TTC5, TTC7A, TTC8, TTC9, TTC9C, TTF1, TTF2, TTI1, TTI2, TTK, TTL, TTLL1, TTLL11, TTLL12, TTLL13,
TTLL4, TTLL7, TTLL9, TTPA, TTPAL, TTYH3, TUB, TUBA1A, TUBA1B, TUBA1C, TUBA4A, TUBA8, TUBB, TUBB2A, TUBB2B, TUBB3, TUBB4A, TUBB4B, TUBB6, TUBB8, TUBD1, TUBE1, TUBG1, TUBG2, TUBGCP2,
TUBGCP3, TUBGCP4, TUBGCP5, TUBGCP6, TUFT1, TULP3, TULP4, TUSC2, TUSC3, TUT1, TUT4, TUT7, TVP23B, TWF1, TWF2, TWNK, TWSG1, TXLNA, TXLNB, TXN2, TXNDC11, TXNDC12, TXNDC15, TXNDC16, TXNDC17,
TXNDC5, TXNDC9, TXNIP, TXNL1, TXNL4A, TXNL4B, TXNRD1, TXNRD2, TYK2, TYMP, TYMS, TYRO3, TYSND1, TYW1, TYW1B, TYW2, TYW3, TYW5, TZMP1, U2AF1L4, U2AF2, U2SURP, UACA, UAP1, UAP1L1,
UBA1, UBA2, UBA5, UBA52, UBA6, UBAC1, UBAC2, UBALD1, UBALD2, UBAP1, UBAP1L, UBAP2, UBAP2L, UBASH3B, UBB, UBC, UBE2A, UBE2B, UBE2C, UBE2D2, UBE2D3, UBE2D4, UBE2E1, UBE2E2, UBE2E3,
UBE2F, UBE2F-SCLY, UBE2G1, UBE2G2, UBE2H, UBE2I, UBE2J1, UBE2J2, UBE2K, UBE2L5, UBE2L6, UBE2M, UBE2N, UBE2Q1, UBE2Q2, UBE2R2, UBE2S, UBE2T, UBE2V1, UBE2V2, UBE2W, UBE2Z, UBE3A, UBE3B, UBE3C,
UBE3D, UBE4B, UBFD1, UBIAD1, UBL4A, UBL7, UBLCP1, UBN1, UBN2, UBOX5, UBP1, UBQLN1, UBQLN4, UBR1, UBR2, UBR3, UBR4, UBR5, UBR7, UBTD1, UBTF, UBXN1, UBXN11, UBXN2A, UBXN2B,
UBXN4, UBXN6, UBXN7, UBXN8, UCHL1, UCHL3, UCHL5, UCK1, UCKL1, UCP2, UEVLD, UFC1, UFD1, UFL1, UFM1, UFSP1, UFSP2, UGCG, UGDH, UGGT1, UGGT2, UGP2, UGT8, UHMK1, UHRF1,
UHRF2, UIMC1, ULBP1, ULBP2, ULBP3, ULK1, ULK2, ULK3, ULK4, UMAD1, UMPS, UNC119, UNC119B, UNC13B, UNC13D, UNC45A, UNC50, UNC5A, UNC5B, UNC5C, UNC80, UNC93B1, UNG, UNK, UNKL,
UPF1, UPF2, UPF3A, UPF3B, UPK2, UPK3BL1, UPP1, UPP2, UPRT, UQCC1, UQCC2, UQCC3, UQCC4, UQCC5, UQCC6, UQCR10, UQCR11, UQCRB, UQCRC1, UQCRC2, UQCRH, UQCRQ, URB1, URB2, URGCP,
URGCP-MRPS24, URI1, UROD, UROS, USB1, USE1, USF1, USF2, USF3, USH1G, USHBP1, USO1, USP1, USP10, USP11, USP12, USP13, USP14, USP15, USP18, USP19, USP2, USP21, USP22, USP24,
USP25, USP27X, USP28, USP3, USP30, USP32, USP33, USP34, USP35, USP36, USP37, USP38, USP39, USP4, USP40, USP42, USP43, USP45, USP46, USP47, USP48, USP49, USP5, USP54, USP6NL,
USP7, USP8, USP9X, USPL1, UST, UTP11, UTP14A, UTP15, UTP18, UTP23, UTP25, UTP3, UTP4, UTP6, UVSSA, UXS1, UXT, VAC14, VAMP1, VAMP2, VAMP3, VAMP4, VAMP7, VAMP8, VANGL1,
VANGL2, VAPA, VARS1, VARS2, VASH1, VASH2, VASP, VAV2, VAV3, VAX1, VAX2, VBP1, VCF1, VCL, VCP, VCPIP1, VCPKMT, VDAC1, VDAC2, VDAC3, VDR, VEGFA, VEPH1, VEZF1, VEZT,
VGF, VGLL4, VHL, VIM, VIPAS39, VIRMA, VKORC1, VLDLR, VMA12, VMA21, VMA22, VMAC, VMP1, VOPP1, VPS13A, VPS13B, VPS13C, VPS13D, VPS16, VPS18, VPS25, VPS26A, VPS26B, VPS26C, VPS28,
VPS33A, VPS33B, VPS35, VPS35L, VPS36, VPS37A, VPS37B, VPS37C, VPS37D, VPS39, VPS41, VPS45, VPS4A, VPS4B, VPS50, VPS51, VPS52, VPS53, VPS54, VPS8, VPS9D1, VRK1, VRK2, VRK3, VRTN,
VSIG10, VSIG10L, VSIR, VSNL1, VSTM2A, VSTM2L, VTA1, VTI1A, VTI1B, VWA1, VWA3B, VWA5B1, VWA5B2, VWA8, VXN, WAC, WAPL, WARS1, WARS2, WAS, WASF1, WASF2, WASHC2A, WASHC2C, WASHC3,
WASHC4, WASHC5, WASL, WBP1, WBP1L, WBP2, WBP4, WDCP, WDFY1, WDFY3, WDPCP, WDR1, WDR11, WDR12, WDR13, WDR17, WDR18, WDR19, WDR20, WDR24, WDR25, WDR26, WDR27, WDR3, WDR31,
WDR33, WDR35, WDR36, WDR37, WDR38, WDR4, WDR41, WDR43, WDR44, WDR45, WDR45B, WDR47, WDR48, WDR49, WDR5, WDR53, WDR54, WDR55, WDR59, WDR5B, WDR6, WDR62, WDR7, WDR70, WDR73,
WDR74, WDR75, WDR77, WDR81, WDR82, WDR83, WDR83OS, WDR86, WDR87, WDR89, WDR90, WDR91, WDSUB1, WEE1, WFDC3, WFIKKN2, WHR1, WHRN, WIPF1, WIPF2, WIPF3, WIPI2, WIZ, WNK1, WNK2,
WNK3, WNT1, WNT10A, WNT11, WNT2B, WNT3, WNT4, WNT5A, WNT5B, WNT6, WNT7A, WNT7B, WNT9A, WNT9B, WRAP53, WRAP73, WRNIP1, WSB1, WSCD1, WTAP, WWC1, WWC2, WWC3, WWOX, WWTR1,
XAB2, XBP1, XIAP, XKR9, XPA, XPC, XPNPEP1, XPNPEP3, XPO1, XPO5, XPO6, XPO7, XPOT, XRCC1, XRCC2, XRCC3, XRCC4, XRCC5, XRCC6, XRN1, XRN2, XRRA1, XTBD1, XXYLT1, XYLB,
XYLT1, XYLT2, YAE1, YAF2, YAP1, YARS1, YARS2, YBEY, YBX1, YBX2, YBX3, YDJC, YEATS4, YES1, YIF1A, YIPF1, YIPF2, YIPF3, YIPF4, YIPF6, YIPF7, YJU2, YJU2B, YKT6, YLPM1,
YME1L1, YOD1, YPEL1, YPEL3, YPEL5, YTHDC1, YTHDC2, YTHDF1, YTHDF2, YTHDF3, YWHAE, YWHAG, YWHAH, YWHAQ, YWHAZ, YY1, YY1AP1, ZAR1, ZAR1L, ZBBX, ZBED1, ZBED11, ZBED4, ZBED5, ZBED6,
ZBED8, ZBED8L, ZBTB1, ZBTB10, ZBTB12, ZBTB14, ZBTB16, ZBTB17, ZBTB18, ZBTB20, ZBTB21, ZBTB22, ZBTB25, ZBTB26, ZBTB3, ZBTB33, ZBTB34, ZBTB35, ZBTB37, ZBTB38, ZBTB39, ZBTB4, ZBTB40, ZBTB41, ZBTB44,
ZBTB45, ZBTB46, ZBTB48, ZBTB49, ZBTB5, ZBTB7A, ZBTB7B, ZBTB7C, ZBTB8A, ZBTB9, ZC2HC1A, ZC2HC1C, ZC3H10, ZC3H11A, ZC3H12A, ZC3H12C, ZC3H13, ZC3H14, ZC3H15, ZC3H18, ZC3H3, ZC3H4, ZC3H6, ZC3H7A, ZC3H7B,
ZC3HAV1, ZC3HAV1L, ZC3HC1, ZC4H2, ZCCHC10, ZCCHC12, ZCCHC14, ZCCHC17, ZCCHC18, ZCCHC2, ZCCHC24, ZCCHC4, ZCCHC7, ZCCHC8, ZCCHC9, ZCRB1, ZCWPW1, ZCWPW2, ZDBF2, ZDHHC12, ZDHHC13, ZDHHC14, ZDHHC15, ZDHHC16, ZDHHC17,
ZDHHC18, ZDHHC2, ZDHHC21, ZDHHC22, ZDHHC24, ZDHHC3, ZDHHC4, ZDHHC5, ZDHHC6, ZDHHC7, ZDHHC8, ZDHHC9, ZEB1, ZEB2, ZER1, ZFAND1, ZFAND2A, ZFAND2B, ZFAND3, ZFAND4, ZFAND5, ZFAND6, ZFAT, ZFC3H1, ZFHX2,
ZFHX3, ZFP1, ZFP14, ZFP2, ZFP30, ZFP36, ZFP36L1, ZFP36L2, ZFP37, ZFP62, ZFP64, ZFP69, ZFP69B, ZFP82, ZFP90, ZFP91, ZFP91-CNTF, ZFPL1, ZFPM1, ZFR, ZFTA, ZFTRAF1, ZFX, ZFYVE1, ZFYVE16,
ZFYVE19, ZFYVE21, ZFYVE26, ZFYVE28, ZFYVE9, ZGPAT, ZGRF1, ZHX1, ZHX1-C8orf76, ZHX2, ZHX3, ZIC1, ZIC2, ZIC4, ZIC5, ZKSCAN1, ZKSCAN2, ZKSCAN3, ZKSCAN4, ZKSCAN5, ZKSCAN8, ZMAT1, ZMAT3, ZMAT5, ZMIZ1,
ZMIZ2, ZMPSTE24, ZMYM2, ZMYM3, ZMYM4, ZMYM5, ZMYM6, ZMYND10, ZMYND11, ZMYND12, ZMYND15, ZMYND19, ZMYND8, ZNF10, ZNF100, ZNF101, ZNF106, ZNF114, ZNF117, ZNF12, ZNF121, ZNF133, ZNF134, ZNF136, ZNF138,
ZNF14, ZNF140, ZNF143, ZNF148, ZNF16, ZNF165, ZNF174, ZNF177, ZNF18, ZNF180, ZNF181, ZNF182, ZNF184, ZNF185, ZNF189, ZNF19, ZNF195, ZNF197, ZNF2, ZNF20, ZNF200, ZNF202, ZNF205, ZNF207, ZNF211,
ZNF212, ZNF213, ZNF214, ZNF217, ZNF219, ZNF224, ZNF227, ZNF23, ZNF232, ZNF234, ZNF235, ZNF236, ZNF24, ZNF248, ZNF250, ZNF251, ZNF254, ZNF26, ZNF260, ZNF263, ZNF264, ZNF266, ZNF267, ZNF268, ZNF273,
ZNF274, ZNF276, ZNF277, ZNF280B, ZNF280C, ZNF280D, ZNF282, ZNF286A, ZNF286B, ZNF287, ZNF292, ZNF3, ZNF30, ZNF300, ZNF302, ZNF304, ZNF316, ZNF317, ZNF318, ZNF319, ZNF32, ZNF324B, ZNF326, ZNF329, ZNF331,
ZNF333, ZNF335, ZNF337, ZNF33A, ZNF33B, ZNF34, ZNF341, ZNF343, ZNF345, ZNF346, ZNF35, ZNF354A, ZNF354B, ZNF354C, ZNF358, ZNF362, ZNF367, ZNF37A, ZNF382, ZNF384, ZNF385A, ZNF391, ZNF394, ZNF395, ZNF396,
ZNF397, ZNF398, ZNF407, ZNF408, ZNF41, ZNF410, ZNF414, ZNF419, ZNF423, ZNF425, ZNF426, ZNF428, ZNF43, ZNF430, ZNF432, ZNF433, ZNF436, ZNF440, ZNF441, ZNF442, ZNF443, ZNF444, ZNF445, ZNF446, ZNF449,
ZNF45, ZNF451, ZNF460, ZNF461, ZNF462, ZNF467, ZNF473, ZNF474, ZNF48, ZNF484, ZNF485, ZNF487, ZNF488, ZNF490, ZNF491, ZNF496, ZNF497, ZNF500, ZNF503, ZNF506, ZNF507, ZNF511, ZNF511-PRAP1, ZNF513, ZNF514,
ZNF516, ZNF517, ZNF518A, ZNF519, ZNF521, ZNF524, ZNF526, ZNF527, ZNF529, ZNF532, ZNF536, ZNF543, ZNF546, ZNF547, ZNF548, ZNF551, ZNF554, ZNF555, ZNF557, ZNF558, ZNF559, ZNF561, ZNF562, ZNF563, ZNF564,
ZNF566, ZNF567, ZNF568, ZNF569, ZNF57, ZNF570, ZNF573, ZNF574, ZNF576, ZNF577, ZNF579, ZNF580, ZNF581, ZNF584, ZNF585B, ZNF589, ZNF592, ZNF593, ZNF594, ZNF596, ZNF597, ZNF598, ZNF605, ZNF606, ZNF608,
ZNF609, ZNF614, ZNF616, ZNF621, ZNF622, ZNF623, ZNF624, ZNF625, ZNF625-ZNF20, ZNF627, ZNF628, ZNF629, ZNF638, ZNF639, ZNF641, ZNF644, ZNF646, ZNF652, ZNF653, ZNF654, ZNF655, ZNF664, ZNF668, ZNF669, ZNF670,
ZNF670-ZNF695, ZNF672, ZNF674, ZNF675, ZNF678, ZNF680, ZNF681, ZNF682, ZNF684, ZNF687, ZNF688, ZNF689, ZNF691, ZNF692, ZNF695, ZNF696, ZNF697, ZNF699, ZNF7, ZNF70, ZNF701, ZNF703, ZNF704, ZNF706, ZNF707,
ZNF708, ZNF709, ZNF71, ZNF710, ZNF711, ZNF713, ZNF717, ZNF718, ZNF721, ZNF724, ZNF726, ZNF736, ZNF738, ZNF74, ZNF740, ZNF746, ZNF747, ZNF749, ZNF75A, ZNF75D, ZNF76, ZNF764, ZNF768, ZNF77, ZNF770,
ZNF771, ZNF772, ZNF773, ZNF775, ZNF778, ZNF780A, ZNF780B, ZNF782, ZNF783, ZNF784, ZNF785, ZNF786, ZNF787, ZNF788P, ZNF789, ZNF79, ZNF790, ZNF791, ZNF792, ZNF793, ZNF799, ZNF8, ZNF800, ZNF805, ZNF808,
ZNF81, ZNF814, ZNF821, ZNF823, ZNF829, ZNF83, ZNF830, ZNF836, ZNF837, ZNF839, ZNF84, ZNF843, ZNF844, ZNF846, ZNF850, ZNF852, ZNF853, ZNF860, ZNF862, ZNF865, ZNF875, ZNF879, ZNF880, ZNF891, ZNF91,
ZNF92, ZNFX1, ZNHIT1, ZNHIT2, ZNHIT3, ZNHIT6, ZNRD2, ZNRF1, ZNRF2, ZNRF3, ZPR1, ZRANB2, ZRANB3, ZRSR2, ZSCAN12, ZSCAN18, ZSCAN2, ZSCAN20, ZSCAN21, ZSCAN23, ZSCAN25, ZSCAN26, ZSCAN29, ZSCAN31, ZSCAN32,
ZSCAN5A, ZSCAN9, ZSWIM1, ZSWIM3, ZSWIM4, ZSWIM6, ZSWIM7, ZSWIM9, ZW10, ZWILCH, ZWINT, ZXDC, ZYG11B, ZYX, ZZEF1, ZZZ3
